# EXORIBONUCLEASE COMPLEX

Organism: Homo sapiens
Source: Enrichr library COMPARTMENTS Curated 2025
Set type: proteins located in a subcellular compartment
Resource: https://compartments.jensenlab.org/Search

Genes (18):
EXOSC9, EXOSC10, DIS3, EXOSC1, PNPT1, EXOSC2, EXOSC8, ZFC3H1, EXOSC7, DIS3L, SUPV3L1, EXOSC6, C1D, EXOSC4, EXOSC5, GTPBP1, MPHOSPH6, EXOSC3
